Gene set: SE Up regulated genes
Species: Homo sapiens
Database: Enrichr library Enrichr Users Contributed Lists 2020
Set type: gene lists contributed by users
Resource: https://maayanlab.cloud/Enrichr

Genes (557):
SLC2A9, VLDLR, MLIP, IFT88, ARHGEF2, SIRT2, KANSL3, ALS2CL, SH3PXD2A, MAPT, RPS6KA5, PMF1-BGLAP, SH3TC1, RBFOX1, SRPX, GABPA, QTGAL, TMPO, SLC8A1, PLEKHM3, TUB, NAA60, DDB2, CTAGE4, EYA4,
RNF114, PFKFB1, MOK, YIPF3, SH2D3C, MAPKAP1, TLK2, MIDN, SYNC, CLCN6, PLEC, LEMD3, OAS2, TARBP1, GGNBP2, POLA2, SOS2, TRIM35, ETFDH, RCSD1, STK3, BACE2, IL17RE, TRNAU1AP, CHD2,
IMMT, ZFYVE27, GABRE, IL16, USF2, BAZ1A, ASAH2, GPR107, MICAL1, DGKH, FILIP1, L1CAM, SORBS1, WDR7, UBLCP1, NAB2, UBE2I, PSTK, DNAJB13, PMF1, GFM2, ERBIN, TP53BP1, RAB31, ESCO1,
PDLIM1, CREM, PIP5K1C, RAD51D, GGPS1, CRIM1, CAMK2G, MYO18A, MYO5A, MDM4, TNRC6B, ALDH16A1, DTWD2, SPG11, OCA2, ABCF1, ACSF2, CASP5, TUBGCP3, ADGRL3, PYROXD1, PEX5L, SRBD1, DAB1, CLPB,
SYNJ2, RXFP2, DYRK1B, PLXDC1, FSD1L, NPRL3, PHC3, STK16, CCDC62, KCNQ1, KIF16B, MFGE8, UBE3C, ARB2A, ACIN1, GMIP, AXL, PRPF40B, HELZ2, RBM5, PWWP2A, PCSK5, UTP18, AKAP10, U2SURP,
DLG1, GBF1, FAM133A, NCSTN, STXBP5, TTC3, RBM42, OTUD7B, VAMP4, AKAP13, CFAP100, KMT2E, NUCB2, WDTC1, ST6GAL1, USP34, COQ8B, RLIM, PTPRC, FAM135A, CSNK1A1, FAM13B, EEA1, RNF214, ENTPD5,
CHD6, UBN2, RAB34, DGKG, APLP2, PRPF40A, SBF2, SP140, PBRM1, CTAGE15, ZBTB37, TECR, VPS13C, ADGRG2, HLTF, MYOF, MTMR3, HNRNPK, FAM219B, COMMD9, NFASC, USP15, NOA1, YY1AP1, RAPGEF1,
CEP57, DOCK10, KLHL29, SPIDR, ARHGEF40, KIDINS220, TFDP2, SNX5, NPLOC4, SPOP, RSRC2, ZYX, THAP7, ATP6V0E1, MORC3, PKP4, POSTN, TNK2, CASP4, CACNA1A, PPP1R12C, HERC4, CAMK2D, KDM5A, DOCK6,
ORC2, ATG16L2, EEF2K, VSIR, MBNL1, HAGHL, ABCC9, MYL6, ABHD5, DENND4A, PACRGL, DNASE1L1, LSM14B, ATF7IP, SECISBP2L, MTSS1, LCORL, ST7L, PCM1, PLA2G6, LCOR, SLC30A5, GRK4, TIMP1, RBM27,
ATRX, AIDA, RRN3P2, FGFR1OP2, HSD17B8, MRPL42, ATP8B4, FAM20C, HARS2, LAYN, LMBR1L, SMG6, KRTCAP2, SMARCA1, SPINK8, STMN4, DCAF6, TK1, APLF, BCOR, PEAK1, TBX3, TEAD1, PDE8A, DNM1L,
SLC39A7, CDC25B, ZMYM1, FLOT2, FNBP1, MRPL9, SLF1, ATP10A, SQSTM1, TMEM255B, NFAT5, CDC42BPA, CLIP1, DMPK, SAT2, DGKB, MYSM1, TAPT1, ORC4, RALGAPA2, XYLB, PPFIBP2, ALG9, CYP27A1, TCF25,
JMJD1C, UAP1, TOM1, TAF4B, RBMS2, CLEC1B, PNPO, FMNL2, PUM3, ARAP2, NHLRC3, ARRB1, DNAH1, PSME4, FKBP14, MAST2, FAM13A, CTAGE6, ZFAND5, UNKL, MBNL2, USP54, MBD5, AIFM1, THSD7A,
SNX29, PDE9A, HPF1, XPNPEP1, KANK1, HMGXB4, CTAGE8, GABBR1, XPO6, CADM1, KIF23, NUP85, PLPP5, RCCD1, SDE2, ARAP3, ADAMTS20, TNNT3, ANO8, FHL5, OXR1, SPNS2, CD44, NTNG2, PRELID1,
CELF2, GLIPR1, MAN2C1, EFEMP2, EPB41L4B, TMEM219, CEP95, TM7SF3, ERCC6, TJAP1, PRDM6, MFF, NCF2, KLHL15, ERBB2, TEX264, FHL1, PTPRD, PARP14, NIPAL2, ARRDC1, MED23, CCDC18, SLC6A6, MPV17L,
PHF14, EIF4H, NEBL, IFT140, KLHDC10, ADAM15, BRD3, IFT54, GTF2I, TMEM143, PVT1, DECR1, CHRDL1, MTR, UBE2F, CLYBL, HERC2, DZANK1, RBMS3, MYO19, MGLL, PPM1B, PAPPA, SYT7, MPRIP,
SZT2, DNAJB4, PPIP5K2, EVL, UBE3A, AGA, CDK5RAP2, MORN1, NAV1, GOT1, FAM133B, YTHDC1, CLHC1, RYR3, ADD1, ZMYM4, P4HTM, HAUS8, NT5DC1, SYNDIG1, SPDYA, IRF4, TBC1D7, TMEM237, AMPD3,
SNURF, AMPD2, RRN3, CREBRF, HP1BP3, FIG4, PRKDC, RALGPS2, LRRC39, MBOAT2, ACTN1, CFAP70, CWC27, ABHD14B, FASTKD3, IFT38, WDR76, CCDC146, DHX29, UBQLN1, MTG2, RNF14, SGCA, ATP8B5P, FOSB,
CIART, EXOC3L1, MLLT10, AGER, ERCC8, PHLDB1, PLCB4, BBS7, NRG1, IGSF8, DROSHA, SLC25A26, ARHGAP4, UBR5, NRBP1, PTPN21, IL17RC, MSS51, MTX1, DGKD, RABEP1, DMD, COL6A3, PHF12, JAG2,
LENG8, TRMT6, SMTN, PIK3C2A, INPP5K, CTAGE9, RPRD2, ACACA, RGL1, LCMT1, TCTA, PRICKLE3, RGS6, LRRCC1, PRRG1, CAST, UPF3A, FAM204A, FNDC1, PHLDB2, HIPK3, SYBU, ZFP82, IFT74, BPHL,
ITPR1, COX4I1, DDAH2, PLSCR4, PDP1, CCSER2, GCC2, MIA2, FAM227B, MATR3, ING3, TTLL1, WNK1, NF1, TNRC6A, ABCC3, APC, SRPK2, NMRAL1, ALKBH7, COG2, ADAMTSL3, CD200, PCNT, FAM124A,
STXBP3, BRD8, NOX4, GLYR1, AP1G2, USP49, CTAGE1, TGFBI, EFTUD2, POLR1E, VPS13D, ARHGEF25, MTDH, GON4L, SLTM, MCTP1, HYI, FUZ, ARID5A, ZBTB24, XPO5, RBL2, CNEP1R1, ITGB4, AMBRA1,
SNX29P2, PCDH17, TPCN2, NADSYN1, PHTF2, CD47, PDLIM5, MGRN1, SMARCA2, ADD3, CARD19, CASP1, REXO4, SLMAP, CCDC9, AGBL3, TTC23, GPCPD1, ITGB1BP1, XAB2, TDRD7, ABCC1, EIF2B3, NAV3, SP140L,
CPNE8, COL19A1, BANP, NSMCE4A, IRF3, ATM, DLG3
